microRNA set: TMED7-TICAM2
Species: Homo sapiens
Database: miEAA, miRTarBase mature

microRNAs (8):
hsa-miR-105-5p, hsa-miR-122b-3p, hsa-miR-140-3p, hsa-miR-21-3p, hsa-miR-2114-5p, hsa-miR-4539, hsa-miR-606, hsa-miR-7853-5p
